ZNF608 (zinc finger protein 608)
Homo sapiens, ChEA3 tissue library, innate immunity

Content: genes co-expressed with the factor in samples of this tissue

Co-expressed genes (300):
PPP1R9A, MAGI3, NBEA, LRRC4C, FIGN, TMEFF1, FZD3, TMEM47, FNBP1L, RFX3, TRIM2, DACH1, ZIC3, FAT3, CLVS2, NTRK2, KIF1B, RUFY3, TMEM178B, ERBB4, TOX3, ASXL3, FLRT3, KIF21A, SCRN1,
LIFR, SCN3A, MYEF2, STOX2, ADGRB3, SOX9, PEG3, MAGI1, CSRNP3, MAP2, CTNND2, GRIA4, AFDN, ROBO1, GRIA3, MAP6, RP3-403A15.5, APP, DCX, LRCH2, ZNF711, LRP2, THSD7A, WNT3, MPDZ,
SOX11, PPFIA2, AKAP6, PNMA2, GAB1, WNK3, CACNA2D1, TENM3, POU3F4, QKI, AKT3, DCC, ROBO2, ZFHX4, RBFOX2, PGAP1, MBOAT2, ENAH, KIF5C, ABI2, CXADR, NOS1AP, TENM1, PARD3B, GOLGA2P10,
KIAA1549L, PFN2, PAK3, PDE3A, ANKRD50, EPHA5, GLI3, RUNX1T1, CASK, RELN, MYH10, MAP1B, CRISPLD1, ZNF532, PTPN21, DZIP1, ZIC1, VANGL2, POU3F2, PCDHA6, ELAVL2, ANK2, ADGRL3, KIF5A, LRP4,
ADGRL2, KIF3A, ZNF536, UNC5D, ADCY1, PAX3, LRP6, ST8SIA1, SPTBN1, CACHD1, TTC3, COL4A5, NOL4, KCNQ3, ELMOD1, PCDHB10, RAB3C, VGLL3, MID1, WNT7A, SGCB, GPM6B, EFNB2, PCDHGB7, MAPK10,
SDK1, DLG5, CNTN1, DPP10, CHL1, ARHGAP21, MMP16, MEGF10, AUTS2, NEO1, DDAH1, FSTL5, MN1, EML5, DLG2, PREX2, NOVA2, CASD1, SOX4, PRICKLE2, NFIA, FIBIN, EPB41L4B, SLC35F1, PDZRN3,
KIAA1549, EBF2, RCN1, PCDH17, CRB2, EDNRB, SEMA6A, LRRC7, DCLK1, PLCH1, NR3C2, NMNAT2, CNTN4, PTPRD, MSL1, SEPTIN3, CBX1, WASF3, PCDHB2, RCOR2, CDH2, PCDH10, SYT1, LRATD1, PPP1R3C,
FAM171B, GPR161, ARK2C, NEUROD6, ZIC5, NRG3, CNN3, ARL10, SERTAD4, SYT11, SCN3B, GRIA1, FAT4, BSN, PTPRZ1, CNTN2, COL11A1, FBXO11, GRIA2, NUDT3, NCKAP1, PCDH7, RCN2, TJP1, NEUROG2,
GOLGA6L9, ST8SIA2, YES1, PTPRF, TENM2, DCLK2, EGLN1, SOX1, NINL, SLAIN1, IRX2, SLC16A14, NAP1L1, CCDC102B, DENND5B, IGFBPL1, KIAA0408, TMEM200C, GRID2, KIT, SMARCA1, JAM2, RFTN2, CADM3, TMEM132C,
RAB6B, PCDHGB6, AGAP1, MTURN, SCHIP1, PCLO, PCYT1B, CADPS, FHOD3, ARFGEF3, TAGLN3, MCC, ABAT, RFX4, LRRTM2, USP22, BICD1, PLPPR4, NCAM2, PYGO1, BNIP3, ADCYAP1R1, NOVA1, MTCL3, SORBS1,
POU3F3, CXXC4, KCTD3, KIF1A, LRRN3, FGF11, SCAMP1, STK39, TMEFF2, GRIN2B, DPYSL3, KAZN, ZIC4, TUBB2B, FAM171A1, ZFYVE9, NRXN1, TRPC1, MDGA2, TFAP2B, TCAF1, NSD3, PTPN11, PTPRG, DENND2A,
YAP1, KIF3C, CASC3, MORN4, CADM2, DYNC1LI2, SNAP91, PIK3R3, TNIK, KLHL23, RORA, B3GALNT1, LSM14A, CPLX2, PCDH18, GREB1L, MYT1L, MTCL1, SOBP, RBFOX1, TP53BP1, GPRASP1, GAREM1, ID4, CELSR2
